Organism: Danio rerio
Source: Gene Ontology annotations
Aspect: biological process
Evidence codes: IBA biological aspect of ancestor; IDA direct assay; IEA electronic annotation; IMP mutant phenotype; ISS sequence or structural similarity

Genes annotated directly (6):
- ern2 (endoplasmic reticulum to nucleus signaling 2): involved in, IEA
- sh3rf1 (SH3 domain containing ring finger 1): involved in, ISS; IBA
- tnfrsf19 (tumor necrosis factor receptor superfamily, member 19): involved in, IEA
- axin1 (axin 1): involved in, IMP PMID:17681137
- edar (ectodysplasin A receptor): involved in, IEA
- ankrd6b (ankyrin repeat domain 6b): acts upstream of or within, IDA PMID:12183362

Genes annotated directly: involved in, IBA (6):
gadd45aa sh3rf2 taok1b taok2b wnt7ab wnt7ba

GO term: positive regulation of JNK cascade
Any process that activates or increases the frequency, rate or extent of signal transduction mediated by the JNK cascade.
Identifier: GO:0046330
Synonyms: up regulation of JNK cascade; up-regulation of JNK cascade; upregulation of JNK cascade
Parent terms: is a positive regulation of MAPK cascade; is a regulation of JNK cascade
Regulates: positively regulates JNK cascade
